# limb-girdle muscular dystrophy

Organism: Rattus norvegicus
Source: Alliance of Genome Resources disease annotations
Evidence codes: IEA electronic annotation

A muscular dystrophy that is characterized by weakening of the muscles of the hip and shoulders which comprise the limb girdle muscles.

Associated genes (9):
- Dysf (dysferlin): implicated via orthology, IEA based on fer-1 (Cel)
- Fer1l4 (fer-1-like family member 4): implicated via orthology, IEA based on fer-1 (Cel)
- Fer1l6 (fer-1-like family member 6): implicated via orthology, IEA based on fer-1 (Cel)
- Fkrp (fukutin related protein): implicated via orthology, IEA based on FKRP (Hsa)
- Gsr (glutathione-disulfide reductase): implicated via orthology, IEA based on GLR1 (Sce)
- Myof (myoferlin): implicated via orthology, IEA based on fer-1 (Cel), myof (Dre)
- Otof (otoferlin): implicated via orthology, IEA based on fer-1 (Cel)
- Sgcg (sarcoglycan, gamma): implicated via orthology, IEA based on Sgcg (Mmu)
- Trip4 (thyroid hormone receptor interactor 4): implicated via orthology, IEA based on TRIP4 (Hsa)

Further genes annotated to more specific terms (66):
- Ano5 (anoctamin 5)
- Anxa11 (annexin A11)
- Capn3 (calpain 3)
- Cav3 (caveolin 3)
- Crppa (CDP-L-ribitol pyrophosphorylase A)
- Dag1 (dystroglycan 1)
- Des (desmin)
- Dnajb1 (DnaJ heat shock protein family (Hsp40) member B1)
- Dnajb13 (DnaJ heat shock protein family (Hsp40) member B13)
- Dnajb2 (DnaJ heat shock protein family (Hsp40) member B2)
- Dnajb3 (DnaJ heat shock protein family (Hsp40) member B3)
- Dnajb4 (DnaJ heat shock protein family (Hsp40) member B4)
- Dnajb5 (DnaJ heat shock protein family (Hsp40) member B5)
- Dnajb6 (DnaJ heat shock protein family (Hsp40) member B6)
- Dnajb6-ps10 (DnaJ heat shock protein family (Hsp40) member B6, pseudogene 10)
- Dnajb7 (DnaJ heat shock protein family (Hsp40) member B7)
- Dnajb8 (DnaJ heat shock protein family (Hsp40) member B8)
- Egf (epidermal growth factor)
- Fktn (fukutin)
- Gmppb (GDP-mannose pyrophosphorylase B)
- Hmgcr (3-hydroxy-3-methylglutaryl-CoA reductase)
- Hnrnpa1 (heterogeneous nuclear ribonucleoprotein A1)
- Hnrnpa1-ps20 (heterogeneous nuclear ribonucleoprotein A1, pseudogene 20)
- Hnrnpa2b1 (heterogeneous nuclear ribonucleoprotein A2/B1)
- Hnrnpa3 (heterogeneous nuclear ribonucleoprotein A3)
- Hnrnpab (heterogeneous nuclear ribonucleoprotein A/B)
- Hnrnpdl (heterogeneous nuclear ribonucleoprotein D-like)
- Inpp5k (inositol polyphosphate-5-phosphatase K)
- Jag2 (jagged canonical Notch ligand 2)
- Lama2 (laminin subunit alpha 2)
- Ldb3 (LIM domain binding 3)
- Lims2 (LIM zinc finger domain containing 2)
- Lmna (lamin A/C)
- Lmnb1 (lamin B1)
- Lmnb2 (lamin B2)
- LOC100911361 (heterogeneous nuclear ribonucleoprotein A3-like)
- LOC120096281 (heterogeneous nuclear ribonucleoprotein A3-like)
- Msi1 (musashi RNA-binding protein 1)
- Msi2 (musashi RNA-binding protein 2)
- Mtap (methylthioadenosine phosphorylase)
- Myot (myotilin)
- Plec (plectin)
- Poglut1 (protein O-glucosyltransferase 1)
- Pomgnt1 (protein O-linked mannose N-acetylglucosaminyltransferase 1 (beta 1,2-))
- Pomgnt2 (protein O-linked mannose N-acetylglucosaminyltransferase 2 (beta 1,4-))
- Pomk (protein-O-mannose kinase)
- Pomt1 (protein-O-mannosyltransferase 1)
- Pomt2 (protein-O-mannosyltransferase 2)
- Popdc1 (popeye domain cAMP effector 1)
- Popdc3 (popeye domain cAMP effector 3)
- Psmc5 (proteasome 26S subunit, ATPase 5)
- Sgca (sarcoglycan, alpha)
- Sgcb (sarcoglycan, beta)
- Sgcd (sarcoglycan, delta)
- Snupn (snurportin 1)
- Tcap (titin-cap)
- Tnf (tumor necrosis factor)
- Tnpo3 (transportin 3)
- Tor1aip1 (torsin 1A interacting protein 1)
- Trappc11 (trafficking protein particle complex subunit 11)
- Trim2 (tripartite motif-containing 2)
- Trim3 (tripartite motif-containing 3)
- Trim32 (tripartite motif-containing 32)
- Ttn (titin)
- Vcp (valosin-containing protein)
- Vdr (vitamin D receptor)

Identifier: DOID:11724
Synonyms: Erb's muscular dystrophy; Leyden-Mbius muscular dystrophy; limb-girdle muscular dystrophies; Limb-Girdle Syndrome; myopathic limb-girdle syndrome
Parent terms: is a muscular dystrophy
Child terms with annotated genes: inclusion body myopathy with Paget disease of bone and frontotemporal dementia (14); congenital muscular dystrophy with cataracts and intellectual disability (1); diaphyseal medullary stenosis with malignant fibrous histiocytoma (1); epidermolysis bullosa simplex with muscular dystrophy (1); autosomal dominant limb-girdle muscular dystrophy (21); autosomal recessive limb-girdle muscular dystrophy (36)
